R3HCC1 (Homo sapiens): relations recorded in curated interaction databases

R3HCC1 interacts with APEX1 (BioGRID) [PMID 28986522]; NUMA1 (BioGRID) [PMID 35271311]; NXF1 (BioGRID) [PMID 22658674]; PPP2R2B (IntAct) [PMID 19156129]; SAMD1 (IntAct/BioGRID) [PMID 26496610].